GO0042393 histone binding
Homo sapiens, miEAA, miRWalk GO mature

microRNAs (109):
hsa-let-7a-5p, hsa-let-7b-5p, hsa-let-7c-5p, hsa-let-7d-5p, hsa-let-7e-5p, hsa-let-7g-5p, hsa-miR-1-3p, hsa-miR-100-5p, hsa-miR-106b-5p, hsa-miR-10a-5p, hsa-miR-10b-5p, hsa-miR-122-5p, hsa-miR-1226-3p, hsa-miR-124-3p, hsa-miR-125a-5p, hsa-miR-125b-5p, hsa-miR-1260b, hsa-miR-128-3p, hsa-miR-1296-5p, hsa-miR-1303, hsa-miR-130b-3p, hsa-miR-130b-5p, hsa-miR-132-3p, hsa-miR-135a-5p, hsa-miR-138-5p,
hsa-miR-146a-5p, hsa-miR-148a-3p, hsa-miR-148b-3p, hsa-miR-149-5p, hsa-miR-153-3p, hsa-miR-155-5p, hsa-miR-15b-5p, hsa-miR-16-5p, hsa-miR-17-5p, hsa-miR-181a-5p, hsa-miR-181b-5p, hsa-miR-181c-5p, hsa-miR-182-5p, hsa-miR-185-5p, hsa-miR-186-5p, hsa-miR-18a-3p, hsa-miR-191-5p, hsa-miR-192-5p, hsa-miR-193b-3p, hsa-miR-195-5p, hsa-miR-199a-5p, hsa-miR-199b-5p, hsa-miR-200c-3p, hsa-miR-204-5p, hsa-miR-21-5p,
hsa-miR-214-3p, hsa-miR-215-5p, hsa-miR-216a-5p, hsa-miR-217-5p, hsa-miR-221-3p, hsa-miR-222-3p, hsa-miR-23b-3p, hsa-miR-24-3p, hsa-miR-25-3p, hsa-miR-26a-5p, hsa-miR-26b-5p, hsa-miR-296-3p, hsa-miR-29a-3p, hsa-miR-29b-3p, hsa-miR-30a-5p, hsa-miR-30b-5p, hsa-miR-30c-5p, hsa-miR-31-5p, hsa-miR-320a-3p, hsa-miR-324-5p, hsa-miR-328-3p, hsa-miR-331-3p, hsa-miR-335-5p, hsa-miR-339-5p, hsa-miR-340-5p,
hsa-miR-34a-5p, hsa-miR-3620-3p, hsa-miR-374b-5p, hsa-miR-375-3p, hsa-miR-378a-5p, hsa-miR-421, hsa-miR-423-3p, hsa-miR-423-5p, hsa-miR-424-5p, hsa-miR-425-3p, hsa-miR-449a, hsa-miR-449b-5p, hsa-miR-484, hsa-miR-497-5p, hsa-miR-500a-5p, hsa-miR-501-3p, hsa-miR-505-5p, hsa-miR-598-3p, hsa-miR-615-3p, hsa-miR-625-5p, hsa-miR-671-5p, hsa-miR-7-5p, hsa-miR-744-5p, hsa-miR-877-3p, hsa-miR-877-5p,
hsa-miR-9-5p, hsa-miR-92a-3p, hsa-miR-92b-3p, hsa-miR-93-3p, hsa-miR-93-5p, hsa-miR-941, hsa-miR-96-5p, hsa-miR-98-5p, hsa-miR-99a-5p
